# DGCR6L

Organism: Homo sapiens
Source: miEAA, miRTarBase mature

microRNAs (21):
- hsa-miR-146a-5p
- hsa-miR-146b-5p
- hsa-miR-150-5p
- hsa-miR-3116
- hsa-miR-361-3p
- hsa-miR-3922-5p
- hsa-miR-423-3p
- hsa-miR-4639-3p
- hsa-miR-4753-5p
- hsa-miR-484
- hsa-miR-5001-3p
- hsa-miR-589-5p
- hsa-miR-661
- hsa-miR-6728-3p
- hsa-miR-6772-3p
- hsa-miR-6794-3p
- hsa-miR-6817-3p
- hsa-miR-6849-3p
- hsa-miR-7106-3p
- hsa-miR-7152-3p
- hsa-miR-7153-5p
